KCNT2
Homo sapiens, miEAA, miRTarBase mature

microRNAs (7):
- hsa-miR-1305
- hsa-miR-183-3p
- hsa-miR-335-5p
- hsa-miR-4452
- hsa-miR-500a-5p
- hsa-miR-335-3p
- hsa-miR-4775
